# Testicular cancer

Organism: Homo sapiens
Source: miEAA, MNDR precursor

microRNAs (528):
hsa-let-7a-1, hsa-let-7a-2, hsa-let-7a-3, hsa-let-7b, hsa-let-7c, hsa-let-7d, hsa-let-7e, hsa-let-7f-1, hsa-let-7f-2, hsa-let-7g, hsa-let-7i, hsa-mir-1-1, hsa-mir-1-2, hsa-mir-100, hsa-mir-101-1, hsa-mir-101-2, hsa-mir-103a-1, hsa-mir-103a-2, hsa-mir-103b-1, hsa-mir-103b-2, hsa-mir-105-1, hsa-mir-105-2, hsa-mir-106a, hsa-mir-106b, hsa-mir-107,
hsa-mir-10a, hsa-mir-10b, hsa-mir-1179, hsa-mir-1181, hsa-mir-1183, hsa-mir-1202, hsa-mir-1207, hsa-mir-122, hsa-mir-1224, hsa-mir-1227, hsa-mir-1228, hsa-mir-1229, hsa-mir-1231, hsa-mir-1233-1, hsa-mir-1233-2, hsa-mir-1234, hsa-mir-124-1, hsa-mir-124-2, hsa-mir-124-3, hsa-mir-1245a, hsa-mir-1245b, hsa-mir-1246, hsa-mir-1249, hsa-mir-1256, hsa-mir-1258,
hsa-mir-125a, hsa-mir-125b-1, hsa-mir-125b-2, hsa-mir-126, hsa-mir-1260a, hsa-mir-1266, hsa-mir-127, hsa-mir-1271, hsa-mir-1273c, hsa-mir-1275, hsa-mir-128-1, hsa-mir-128-2, hsa-mir-1285-1, hsa-mir-1285-2, hsa-mir-1286, hsa-mir-129-1, hsa-mir-129-2, hsa-mir-1290, hsa-mir-1293, hsa-mir-1296, hsa-mir-1297, hsa-mir-1299, hsa-mir-1301, hsa-mir-1302-1, hsa-mir-1302-2,
hsa-mir-1302-3, hsa-mir-1302-4, hsa-mir-1302-5, hsa-mir-1302-6, hsa-mir-1302-7, hsa-mir-1302-8, hsa-mir-1303, hsa-mir-1305, hsa-mir-130a, hsa-mir-130b, hsa-mir-132, hsa-mir-1322, hsa-mir-1323, hsa-mir-133a-1, hsa-mir-133a-2, hsa-mir-134, hsa-mir-135a-1, hsa-mir-135a-2, hsa-mir-135b, hsa-mir-136, hsa-mir-137, hsa-mir-138-1, hsa-mir-138-2, hsa-mir-139, hsa-mir-140,
hsa-mir-141, hsa-mir-142, hsa-mir-143, hsa-mir-144, hsa-mir-145, hsa-mir-1469, hsa-mir-146a, hsa-mir-146b, hsa-mir-1471, hsa-mir-147a, hsa-mir-147b, hsa-mir-148a, hsa-mir-148b, hsa-mir-149, hsa-mir-150, hsa-mir-151a, hsa-mir-151b, hsa-mir-152, hsa-mir-153-1, hsa-mir-153-2, hsa-mir-154, hsa-mir-155, hsa-mir-15a, hsa-mir-15b, hsa-mir-16-1,
hsa-mir-16-2, hsa-mir-17, hsa-mir-181a-1, hsa-mir-181a-2, hsa-mir-181b-1, hsa-mir-181b-2, hsa-mir-181c, hsa-mir-181d, hsa-mir-182, hsa-mir-1827, hsa-mir-183, hsa-mir-184, hsa-mir-185, hsa-mir-186, hsa-mir-187, hsa-mir-188, hsa-mir-18a, hsa-mir-18b, hsa-mir-1909, hsa-mir-190a, hsa-mir-190b, hsa-mir-191, hsa-mir-1915, hsa-mir-192, hsa-mir-193a,
hsa-mir-193b, hsa-mir-194-1, hsa-mir-194-2, hsa-mir-195, hsa-mir-196a-1, hsa-mir-196a-2, hsa-mir-196b, hsa-mir-197, hsa-mir-198, hsa-mir-199a-1, hsa-mir-199a-2, hsa-mir-199b, hsa-mir-19a, hsa-mir-19b-1, hsa-mir-19b-2, hsa-mir-200a, hsa-mir-200b, hsa-mir-200c, hsa-mir-202, hsa-mir-204, hsa-mir-205, hsa-mir-206, hsa-mir-208a, hsa-mir-208b, hsa-mir-20a,
hsa-mir-20b, hsa-mir-21, hsa-mir-210, hsa-mir-211, hsa-mir-2110, hsa-mir-212, hsa-mir-214, hsa-mir-215, hsa-mir-216a, hsa-mir-216b, hsa-mir-217, hsa-mir-218-1, hsa-mir-218-2, hsa-mir-22, hsa-mir-221, hsa-mir-222, hsa-mir-223, hsa-mir-224, hsa-mir-2355, hsa-mir-23a, hsa-mir-23b, hsa-mir-24-1, hsa-mir-24-2, hsa-mir-25, hsa-mir-26a-1,
hsa-mir-26a-2, hsa-mir-26b, hsa-mir-27a, hsa-mir-27b, hsa-mir-28, hsa-mir-2861, hsa-mir-296, hsa-mir-297, hsa-mir-298, hsa-mir-299, hsa-mir-29a, hsa-mir-29b-1, hsa-mir-29b-2, hsa-mir-29c, hsa-mir-300, hsa-mir-301a, hsa-mir-301b, hsa-mir-302a, hsa-mir-302b, hsa-mir-302c, hsa-mir-302d, hsa-mir-302e, hsa-mir-302f, hsa-mir-30a, hsa-mir-30b,
hsa-mir-30c-1, hsa-mir-30c-2, hsa-mir-30d, hsa-mir-30e, hsa-mir-31, hsa-mir-3130-1, hsa-mir-3130-2, hsa-mir-3148, hsa-mir-3151, hsa-mir-3163, hsa-mir-3179-1, hsa-mir-3179-2, hsa-mir-3179-3, hsa-mir-3186, hsa-mir-3196, hsa-mir-32, hsa-mir-320a, hsa-mir-320b-1, hsa-mir-320b-2, hsa-mir-320c-1, hsa-mir-320c-2, hsa-mir-320d-1, hsa-mir-320d-2, hsa-mir-320e, hsa-mir-323a,
hsa-mir-323b, hsa-mir-324, hsa-mir-325, hsa-mir-326, hsa-mir-328, hsa-mir-329-1, hsa-mir-329-2, hsa-mir-330, hsa-mir-331, hsa-mir-335, hsa-mir-337, hsa-mir-338, hsa-mir-339, hsa-mir-33a, hsa-mir-33b, hsa-mir-340, hsa-mir-342, hsa-mir-345, hsa-mir-346, hsa-mir-34a, hsa-mir-34b, hsa-mir-34c, hsa-mir-361, hsa-mir-362, hsa-mir-363,
hsa-mir-365a, hsa-mir-365b, hsa-mir-367, hsa-mir-369, hsa-mir-370, hsa-mir-371a, hsa-mir-372, hsa-mir-373, hsa-mir-374a, hsa-mir-374b, hsa-mir-376a-1, hsa-mir-376a-2, hsa-mir-376b, hsa-mir-376c, hsa-mir-377, hsa-mir-378a, hsa-mir-378b, hsa-mir-378c, hsa-mir-378d-1, hsa-mir-378d-2, hsa-mir-378e, hsa-mir-378f, hsa-mir-378g, hsa-mir-378h, hsa-mir-378i,
hsa-mir-379, hsa-mir-381, hsa-mir-382, hsa-mir-383, hsa-mir-384, hsa-mir-3940, hsa-mir-409, hsa-mir-410, hsa-mir-411, hsa-mir-421, hsa-mir-422a, hsa-mir-423, hsa-mir-424, hsa-mir-425, hsa-mir-4257, hsa-mir-429, hsa-mir-4306, hsa-mir-431, hsa-mir-432, hsa-mir-433, hsa-mir-448, hsa-mir-449a, hsa-mir-449b, hsa-mir-449c, hsa-mir-450a-1,
hsa-mir-450a-2, hsa-mir-450b, hsa-mir-451a, hsa-mir-451b, hsa-mir-452, hsa-mir-454, hsa-mir-455, hsa-mir-483, hsa-mir-484, hsa-mir-485, hsa-mir-486-1, hsa-mir-487a, hsa-mir-487b, hsa-mir-488, hsa-mir-489, hsa-mir-490, hsa-mir-491, hsa-mir-492, hsa-mir-493, hsa-mir-494, hsa-mir-495, hsa-mir-497, hsa-mir-498, hsa-mir-499a, hsa-mir-499b,
hsa-mir-500a, hsa-mir-500b, hsa-mir-501, hsa-mir-502, hsa-mir-503, hsa-mir-504, hsa-mir-505, hsa-mir-506, hsa-mir-507, hsa-mir-508, hsa-mir-509-1, hsa-mir-509-2, hsa-mir-509-3, hsa-mir-510, hsa-mir-512-1, hsa-mir-512-2, hsa-mir-513a-1, hsa-mir-513a-2, hsa-mir-513b, hsa-mir-513c, hsa-mir-514a-1, hsa-mir-514a-2, hsa-mir-514a-3, hsa-mir-515-1, hsa-mir-515-2,
hsa-mir-516a-1, hsa-mir-516a-2, hsa-mir-516b-1, hsa-mir-516b-2, hsa-mir-517a, hsa-mir-517c, hsa-mir-518a-1, hsa-mir-518a-2, hsa-mir-518b, hsa-mir-518c, hsa-mir-518e, hsa-mir-518f, hsa-mir-519a-1, hsa-mir-519a-2, hsa-mir-519b, hsa-mir-519c, hsa-mir-519d, hsa-mir-519e, hsa-mir-520a, hsa-mir-520b, hsa-mir-520c, hsa-mir-520d, hsa-mir-520e, hsa-mir-520f, hsa-mir-520g,
hsa-mir-520h, hsa-mir-521-1, hsa-mir-521-2, hsa-mir-522, hsa-mir-523, hsa-mir-524, hsa-mir-525, hsa-mir-526a-1, hsa-mir-526a-2, hsa-mir-526b, hsa-mir-527, hsa-mir-532, hsa-mir-539, hsa-mir-542, hsa-mir-544a, hsa-mir-544b, hsa-mir-548a-1, hsa-mir-548a-2, hsa-mir-548a-3, hsa-mir-548b, hsa-mir-548c, hsa-mir-548d-1, hsa-mir-548d-2, hsa-mir-550a-1, hsa-mir-550a-2,
hsa-mir-550a-3, hsa-mir-550b-1, hsa-mir-550b-2, hsa-mir-551a, hsa-mir-552, hsa-mir-557, hsa-mir-561, hsa-mir-564, hsa-mir-567, hsa-mir-569, hsa-mir-570, hsa-mir-571, hsa-mir-572, hsa-mir-574, hsa-mir-575, hsa-mir-577, hsa-mir-583, hsa-mir-584, hsa-mir-590, hsa-mir-591, hsa-mir-592, hsa-mir-593, hsa-mir-595, hsa-mir-596, hsa-mir-598,
hsa-mir-599, hsa-mir-601, hsa-mir-602, hsa-mir-603, hsa-mir-605, hsa-mir-608, hsa-mir-610, hsa-mir-612, hsa-mir-614, hsa-mir-615, hsa-mir-616, hsa-mir-617, hsa-mir-621, hsa-mir-622, hsa-mir-624, hsa-mir-625, hsa-mir-628, hsa-mir-629, hsa-mir-630, hsa-mir-632, hsa-mir-633, hsa-mir-636, hsa-mir-637, hsa-mir-638, hsa-mir-640,
hsa-mir-642a, hsa-mir-642b, hsa-mir-646, hsa-mir-647, hsa-mir-648, hsa-mir-650, hsa-mir-652, hsa-mir-655, hsa-mir-657, hsa-mir-658, hsa-mir-659, hsa-mir-660, hsa-mir-661, hsa-mir-663a, hsa-mir-663b, hsa-mir-668, hsa-mir-671, hsa-mir-675, hsa-mir-7-1, hsa-mir-7-2, hsa-mir-7-3, hsa-mir-708, hsa-mir-711, hsa-mir-718, hsa-mir-744,
hsa-mir-758, hsa-mir-760, hsa-mir-765, hsa-mir-766, hsa-mir-767, hsa-mir-873, hsa-mir-874, hsa-mir-885, hsa-mir-9-1, hsa-mir-9-2, hsa-mir-9-3, hsa-mir-922, hsa-mir-92a-1, hsa-mir-92a-2, hsa-mir-92b, hsa-mir-93, hsa-mir-933, hsa-mir-938, hsa-mir-941-1, hsa-mir-941-3, hsa-mir-941-4, hsa-mir-942, hsa-mir-944, hsa-mir-95, hsa-mir-96,
hsa-mir-98, hsa-mir-99a, hsa-mir-99b
